Gene set: Rabson-Mendenhall syndrome
Species: Homo sapiens
Database: Enrichr library Rare Diseases AutoRIF ARCHS4 Predictions
Set type: genes associated with a disease
Resource: https://amp.pharm.mssm.edu/geneshot/

Genes (200):
NUCB1, CTDSP1, CSF1R, PRKACA, FKBP8, MPEG1, WDTC1, CFP, ANXA6, VASP, FOXO4, TMEM127, ELF4, PPM1M, ACSL1, TOM1, LAPTM5, ELL, GRK2, SPI1, TMBIM1, HLA-C, PLEKHO2, CTSD, GNB2,
LGALS9, R3HDM4, APOBR, NCF1, TWF2, LILRB2, ZDHHC18, NADK, TNFRSF1B, ARHGAP27, CLCN7, PRKCD, ABTB1, ARHGEF2, TLR2, CSF2RB, TAP1, RPS6KA1, FLII, NCF1B, CEBPB, SQOR, TNFAIP2, ZNF710, CORO1A,
MGAT1, LRRC25, PNPLA6, NPL, OAZ1, DYSF, PSAP, LFNG, C5AR1, ITGAX, NINJ1, HLA-A, CYTH1, ARAP1, SIGLEC9, CTSZ, NCF4, TNIP1, PILRA, PARP10, LILRB3, ARHGAP4, CSK, STK40, TGFB1,
TLN1, SLC36A1, ARHGAP45, ZNF865, TYK2, HK3, OSCAR, TEP1, FURIN, CD68, TFE3, CTSS, SDF4, IL17RA, SH3BP1, GAK, AP5B1, THEMIS2, GPSM3, RELB, NCF1C, HCK, CYTH4, ABCD1, NLRC5,
ESRRA, EML3, STAT6, EHBP1L1, LSP1, KCNQ1, ZDHHC5, CHMP4B, C1QC, TRIM25, EMILIN2, SLC15A3, TCIRG1, LITAF, UPF1, MAPKAPK2, LRP10, TNFSF12, GAA, GRINA, EHD1, TBC1D2B, GLIPR2, CYBA, PIK3R5,
GNAI2, MAP3K3, TRAPPC14, ZYX, PLCB2, WAS, SEPTIN9, PLEKHM2, TNFRSF1A, SMAP2, LRCH4, RXRA, BCL3, ADAM8, GMIP, NBEAL2, ARHGAP30, IFNGR2, SECTM1, SBNO2, MYO1F, MVP, FMNL1, LAMP1, NFAM1,
C1QA, ARRB2, TPCN1, VSIR, RAPGEF1, FPR1, RIN3, HLA-E, ITM2B, TNFRSF14, SUN2, ANXA11, RARA, GRN, NCF2, IL10RA, TYROBP, IL6R, MAN2B1, FCGRT, IFI30, RHOG, USF2, TFEB, SIRPA,
AKNA, TGOLN2, WDR81, RNH1, DNASE1L1, OGFR, ISY1-RAB43, HCLS1, ADGRE5, UNC93B1, KLF13, MYD88, ARHGEF1, MYO9B, PXN, DNM2, METRNL, SIGLEC1, PPP1R18, STXBP2, TYMP, EFHD2, CAPZB, SIPA1, ARHGEF11
